Organism: Candida tropicalis MYA-3404
Source: Gene Ontology annotations
Aspect: biological process
Evidence codes: IEA electronic annotation

Genes annotated directly (2):
- BAS1 (Myb-related transcription factor BAS1): acts upstream of or within, IEA
- GRF10 (Grf10p): acts upstream of or within, IEA

GO term: positive regulation of purine nucleotide biosynthetic process
Any process that activates or increases the frequency, rate or extent of purine nucleotide biosynthetic processes.
Identifier: GO:1900373
Synonyms: activation of purine nucleotide anabolism; activation of purine nucleotide biosynthesis; activation of purine nucleotide formation; activation of purine nucleotide synthesis; positive regulation of purine nucleotide anabolism; positive regulation of purine nucleotide biosynthesis
Parent terms: is a positive regulation of nucleotide biosynthetic process; is a regulation of purine nucleotide biosynthetic process; is a positive regulation of purine nucleotide metabolic process
Regulates: positively regulates purine nucleotide biosynthetic process
